# ZNF668 (zinc finger protein 668)

Organism: Homo sapiens
Source: ChEA3 tissue library, cervix
Content: genes co-expressed with the factor in samples of this tissue

Co-expressed genes (300):
ZNHIT2, PEX39, ARMC7, UFSP1, FIZ1, HCFC1R1, TMEM238, TSSK6, AF131216.1, DDX28, TSSC4, C1orf35, S100A1, ZNF408, DDX49, TUT1, HEXIM2, CTU2, PHLDA2, ZNF319, TUSC2, MRPS12, PCP2, NKIRAS2, UBE2J2,
BRPF1, TIMM13, AKT1S1, COMMD5, MED26, CACTIN, TMEM11, ZNF263, HPS6, NANOS3, TAF10, LRRC73, TULP1, GPANK1, CFAP57, ZNF689, RNF167, SPATA2, TPGS1, XAB2, SCAND1, SPEF1, LLNLR-271C9.1, CCDC71, MRPL55,
GPATCH3, AL358852.1, ADGRF3, TOB2P1, DDA1, H2AX, TRAPPC14, MAP3K11, BCL2L12, DCPS, AURKAIP1, MXD3, TMEM150A, BAX, C11orf68, PIN1, C1orf122, SSR4P1, TARBP2, B3GALT6, HMBS, FAM174C, FBXL15, H2BC20P, ABHD16B,
RP1-130L23.1, DOHH, DXO, DNAJC30, CES1P2, MLST8, EXOSC4, MADCAM1, NDUFA13, LINC03040, RIC8A, STK16, POLR2E, TREHP1, DBIL5P, PMS2P2, SRRT, DUSP8P5, ZAR1L, PEX10, PUSL1, RNF151, PRCC, RP11-864I4.1, YIF1A,
RHBDD2, RP11-434D2.9, NDUFA11, NOC4L, TEX22, ECSIT, PUF60, MPND, RPUSD2, BBLN, TPI1P2, CRIPTOP7, RP11-305E17.4, NDUFB7, WRAP53, WBP1, SNAP47, NDUFS8, ELOF1, FAM86MP, MRPL38, C12orf57, CPA2, RP11-727F15.14, POLR2L,
H4C10P, SPATA25, TMT1AP1, RBM15B, TCEA2, SLX9, GDF9, ARPC5L, LIPT2, ARIH2OS, NTHL1, TMEM115, MRM3, RNASEK, WDR18, CHCHD2P3, PIH1D1, MAGEA2B, DDX39A, CKB, MEPCE, RCE1, IRF2BP1, TLCD1, HYAL3,
SPHK2, TOE1, ADRM1, ZFAND2B, ROM1, H1-12P, HIGD2B, ST6GALNAC4, CDC34, COPE, ZFPM1, VPS25, RP11-505K9.3, IFITM9P, STX10, AQP2, PPAN, IDH3G, RPS2P6, ANAPC2, WDR38, TREX1, MARCHF10, LL0XNC01-39B3.1, AIFM3,
OXLD1, TMEM95, ZNF213, SLC35A4, ZMYND19, ATG4D, H2BC1, ABCD1, RP11-548K12.6, TTLL13, GADD45GIP1, NPW, BLOC1S4, WDR24, SF3B4, GPR137, RP11-109L13.5, TRMT1, UQCC3, TMOD4, SSR4, TMUB1, UPK2, BBC3, TRIP6,
STX16-NPEPL1, PPP1R1B, RP11-745A24.3, ERCC1, JUNB, SLC25A6, TRIM58, EIF3G, DIS3L2P1, UBE2S, ZGPAT, RP11-864G5.7, CEBPE, TSGA10IP, ATXN7L2, RPUSD1, PSMG3, UQCC4, CHCT1, CH17-53B9.4, RP11-474G23.1, THOC6, NTRK1, OR8B9P, CALR3,
MRPS7, CCDC137, SLC25A11, ZBTB48, TMPOP2, BYSL, DCAF15, RP11-697E2.6, ADAM24P, MRPL12, MRPL4, SSR1P2, SENP3-EIF4A1, HIGD1AP5, FBXL12, AP001187.11, NENFP1, H2AC1, SHARPIN, NDUFAF3, TRIM11, RNF225, EPB42, AC012314.19, MRPL54,
RP11-408I18.9, CCDC124, NOP16, THAP7, AC090958.1, B3GALT4, RP5-1028K7.3, AGRP, ID3, DDX41, AC073072.1, U2AF2, UBE2M, ZNF646, HSD17B8, FKBP8, HASPIN, FASTKD4, YIF1B, RHOQP1, DOC2GP, TPRA1, MCRS1, ZCCHC3, SACK1C,
C19orf53, RASIP1, MCAT, SLC10A3, B4GALT2, PTOV1, PDE6G, MARVELD1, TMEM222, TSR3, NTMT1, MRPL53, AUP1, RPS19BP1, MPV17L2, FAM89B, CPTP, MRPS34, CNOT3, CPA5, RHBDL1, SCYL1, TIMM22, STRN4, SF3A2
